GRIK3 (Homo sapiens): relations recorded in curated interaction databases

GRIK3 interacts with FLNA (HPRD) [PMID 11943148]; GRIK5 (BioGRID/HPRD) [PMID 9466455]; HNF4A (BIND) [PMID 14988562]; SSR3 (IntAct/BioGRID) [PMID 30021884].